P02738 De novo purine biosynthesis
Mus musculus, miEAA, miRWalk Pathways mature

microRNAs (10):
- mmu-miR-190a-5p
- mmu-miR-124-3p
- mmu-miR-362-5p
- mmu-miR-223-3p
- mmu-miR-324-3p
- mmu-miR-7b-5p
- mmu-miR-30a-5p
- mmu-miR-181b-5p
- mmu-miR-15a-5p
- mmu-miR-9-5p
